# Field CA1, stratum lacunosum-moleculare

Organism: Mus musculus (genes given as human orthologs)
Source: Harmonizome dataset Allen Brain Atlas Adult Mouse Brain Tissue Gene Expression Profiles
Set type: tissue
Association: gene-tissue associations by differential expression of gene across tissues
Measurement: gene expression by in situ hybridization

High expression (692):
GALNT17, SPINK8, NMT1, SIPA1L3, ARL15, NBEA, TAOK1, ERN2, GABRB3, KCTD13, ARHGAP12, GNAQ, SSTR4, TLE1, FIBCD1, ARPC5, RGS14, BRAF, RAB8B, IQGAP2, CNKSR2, SCN3B, CSNK1A1, ACTR3, KLK8,
CTTN, HUNK, CSTF2T, ARPC2, MATN2, EXOC6B, CDC25B, SH3BP5, BTBD9, ARHGEF25, EPHA6, GPR161, ARHGAP39, FER, EPHA7, PLEKHG5, ZDHHC23, ARPC1A, ZMYND11, PKP2, CRMP1, NSD3, GRIN2A, MTMR1, PSMC3,
BMS1, CAMKK1, KBTBD2, AKT3, SLC24A3, BRD9, ZNF277, NR3C2, GBP3, ATP6V1D, GNG10, CADM2, CACNG8, ABI1, PLPBP, LRRN2, RB1, ABHD17C, ADCY9, ZRANB3, CBLB, SCN8A, GPT2, GSE1, ZHX3,
KCNJ6, CNIH2, CPOX, KPNA4, MDM4, IL1R1, RPS14, ACAP2, CLOCK, SLC36A2, MYLIP, DDHD2, ADGRB3, SHISA6, HARBI1, GLT8D2, ELK1, TMOD2, GABRA5, NEUROD6, ZER1, SND1, SEPTIN9, DHX33, RCHY1,
POLE4, TMEM200A, CAMTA2, ZBTB20, ZDHHC7, RIPOR1, ROCK1, ABI2, PRKAG2, KSR1, WASF1, PRRC1, TFDP2, SERTM1, STX6, AGO1, MICAL2, SEMA3E, OTUB2, LRP1, ENTREP2, THPO, KBTBD7, ALOX12B, SLC9A2,
SPON1, NFKBIZ, PIP5K1A, MINDY3, MRTFA, PCGF6, RNF122, RBM22, NCOR1, DUSP4, GMPPB, DRG1, OSTM1, TPM3, TMEM167B, MMD2, RUNX2, SNX2, DLG3, ACTG1, KIF1C, RAPGEF5, CELF5, RNFT1, CPNE8,
KDM4C, NSMCE3, TSPYL1, SH3RF1, CYS1, INSIG2, TOMM34, KPNA3, FAAH, FOXRED2, ELFN2, PRDM15, LCT, PLPPR4, FRY, TNRC6C, ZNF286A, PSMA1, QRICH1, PCDH20, NFIB, HEBP1, RNF19A, NHSL1, FBXO34,
GTPBP1, DLG4, SEC23IP, CBR4, JPH4, PFKL, ZEB2, PYGO1, TMEM8B, BAG5, FLAD1, EPHA4, TSPAN13, COQ8A, NUMBL, UBE2E2, PFN1, EPS15, DAPK1, SF3B1, CDK7, NAA35, U2AF2, BCL9, LMO1,
BORCS5, DDN, TBC1D1, RAMP1, STIM2, PARP1, PIP5K1B, ZDHHC2, EGLN3, CRIM1, KIAA1191, DOCK4, TAB2, IRAG2, FOXG1, IPO11, DIMT1, B9D2, ITGA7, MRPL53, PPFIA2, FUCA1, ACVR1, TBP, ELMO2,
ZNF706, ASH1L, IPPK, FBXW11, RNF114, RAMAC, SDHB, MAN1A1, ARF3, PHIP, TMEM150C, ZBTB16, SKIC2, UBE2G2, LACC1, PTPRU, CAPZB, MED10, SLC46A1, PLEKHA2, CERS1, KCTD12, TFIP11, ORAI2, SPRED2,
XTBD1, MFAP3, TASOR, AHDC1, ASPHD2, DLAT, SLC50A1, GSPT1, RNF167, DNAH9, ZNF182, VCF1, ADNP2, CFP, ACOT13, CCNG2, TNFRSF25, MRPL30, COPZ2, MAP3K2, COTL1, CHRD, CRTC1, PFAS, P4HB,
KCNJ3, SLC1A1, ZFC3H1, DSP, GNPTAB, FBXW4, SEMA6C, USP25, MSL2, DNAJB11, DAB1, SLC16A7, GRPEL2, DCLK2, DNASE1L2, TFF1, EGFL6, STAG1, MARCHF9, ISCA1, NSF, MRPL11, ZHX1, CRLF1, LPL,
MRPL41, PLXNA1, DSCAML1, GALNTL6, SLC4A7, RPS25, CGA, MED14, PTPRS, NADK, TCP11L2, RMC1, ATP13A3, ANXA11, DYRK2, CDC42SE2, FBN2, MMD, DCTN2, HIGD2A, SLC14A2, KLHL2, RLF, DHRS7B, IFT20,
QTRT1, SSX2IP, MIMS2, COX20, CYFIP2, WARS2, JPH1, MRPS18C, ZNF382, PORCN, FOXN2, SLC26A4, SOWAHA, THAP11, ELK4, OTUD4, FBXO11, DGKG, TNKS2, SLIT3, PABPC1, WAC, LRATD1, CHST1, FBXO41,
PCDHGA5, TTC13, DARS1, PALS2, LRFN2, GPKOW, AGBL1, SH3GL1, COG4, NUP85, MLLT3, KLF13, NR4A3, KCNQ3, BCL11A, EDEM2, EIF3E, EMSY, HOMER2, TOPORS, E2F6, HNRNPL, LRCH2, RNF141, PPP3CA,
CERS6, FAM32A, ZBTB11, FGFR1OP2, MED24, FYN, DNAJC14, MGAT4A, HCFC2, TRIM33, CHTF8, ATP13A1, PPP1CB, GOLM2, MAK16, TOR2A, NDUFAF3, RAB5C, NARS2, FRRS1L, RAB11FIP2, STEEP1, HAGH, ARL6IP5, SBF1,
PDZD11, PHF14, IQCC, IGHMBP2, PSD, ATP6V1F, RMND5B, HSH2D, C2CD5, PIK3R2, DSTYK, CBL, NCOR2, HTR4, LEMD3, RHOT2, EXOC4, FAM171B, HNRNPAB, SKIC8, PDPK1, AFF3, AASDH, STXBP5, TMEM59L,
CDC42SE1, CNIH3, HSPA2, THYN1, FAM220A, GABRA2, GLIS3, NCBP2, RNF146, NCAPD3, ATP5PD, TOR1A, CTDSP2, ATP2B1, CZIB, MTX1, TMEM106B, WDR26, EFNA3, DCC, PPP1R1A, WFS1, SDHA, PSMB2, CCL13,
NSUN7, TM9SF3, PJA2, TRIAP1, ANAPC16, SMAD4, RPL14, WASHC3, UPF1, PCDHGA3, SUSD6, WBP11, IFNGR2, GRIA1, RAB3IP, XPOT, DNAL1, RAPGEF2, TDO2, ISLR2, PPP4R4, GANAB, SENP3, SLC25A51, NOCT,
YBX3, EIF3M, MRPL57, CD8A, GZF1, ZNF652, TVP23B, CAB39, HIVEP2, SERPINB4, RRAS2, B3GAT1, DTWD1, CLP1, NUDT17, MAZ, KCNS2, POLR2G, SLC35F5, DPH1, MAPK7, UQCRC2, CD40, HSPBAP1, HIPK4,
VPS36, VPS13C, NUP93, CDH11, C6orf62, ARGLU1, SEL1L, NCOA1, NDST3, ARHGEF26, HERPUD2, TRPC4, TRIO, C11orf68, SYT14, KHDRBS1, RNF2, WDR19, RTF1, RAB5IF, HS6ST3, ELP2, SNX30, AFF4, STOX2,
SMYD5, SNRNP40, UCMA, ATP6V1E1, FOXN4, MTCL3, PTOV1, H2BC4, CPNE6, MRPL38, PCDHGA4, GALNT18, RASL10A, FGF17, PPP3CB, NGF, GPBP1, MED13, EHD3, RIC1, WDR13, BCL11B, TRMT61A, TMEM87A, RBM15,
TYK2, TCF4, POP1, GPD1, CLPTM1L, CPSF6, EI24, CYRIA, CCBE1, MED29, MAS1, ADCY2, GAPT, API5, SRSF10, SEC14L1, GAPDHS, SORCS3, ALAS1, ACTR2, MCUR1, CDK12, PIBF1, HTR3A, THBS3,
MCTS1, PPM1E, NOTO, FEZ1, HTR1A, GPN1, TMEM74, MLF2, PTPRG, STK4, RNF182, DCAKD, ZC3HAV1, HABP2, RIMS4, GMPPA, TRAIP, XRN1, UQCC4, PCDHA13, PPP4R2, ABHD6, SMPD3, CHST15, SHISA7,
FOXK1, ORC6, RPS6KB1, KATNA1, TNFAIP6, EML3, SMAD3, SH3BGRL3, CDH9, CDC40, TUBGCP2, LMX1A, CPT1C, KCTD6, GPD2, NUP58, GRINA, DGKH, KAT7, MYSM1, KCNIP2, UPK1A, SIRAL2, KDM5B, ESYT2,
NSMCE4A, MRAS, UNC5A, KLHL3, CRISP1, AHCYL2, MEIOB, ZNF189, LRIG2, PRR29, RDH14, USP46, EGLN2, PHF20, FAM135B, TGFB2, GPR63, NUBPL, SLC44A5, LRRTM4, CTTNBP2NL, WNT7A, GLRX2, LCLAT1, SAFB2,
GOLGA2, CDC26, GPRIN1, XPO5, SP3, FBXO21, HNRNPLL, PTPRA, HPCA, ABR, USP34, FXN, MSTN, NME7, CLVS2, VPS29, YPEL1, TIMM13, TRPC5, SEPHS1, CREBBP, VWA3B, WSCD2, CDC23, OLFML2B,
ERC2, LARP6, CAV3, FBRSL1, CRISPLD1, CD46, AREL1, SPATA2, SEC11A, KCNQ2, PLPP6, ARID1B, SNRPA1, COL20A1, DNAJA4, CCNY, CAP2

Low expression (621):
TAS2R46, GRIA4, EFNA5, SRD5A2, FBXO3, TMEM45A, CASKIN2, CTNNA3, CHML, VAT1L, ITGA10, MYOM2, ZDHHC19, TEX264, RIMS2, GJD4, WHRN, SESN3, LY96, GPR6, VWA5B2, OGFOD3, MRGPRD, IFT27, RASSF2,
PLCXD2, ARHGEF15, OSER1, ZNF516, GABRG1, BHMT2, CCR2, ASB4, TINAGL1, EFR3B, TIMP2, FLYWCH2, PRUNE2, SPOCK1, GTF2IRD1, MYBL1, SDF2, MAP6, POLK, SGSM1, LIPE, HOXA3, GPR153, HIP1R, RIPOR3,
LRRC8A, CNTFR, KIAA0513, RNF152, LGR5, APP, GRB7, ZNF580, TIMM22, C1QTNF3, ACLY, SYNE2, PDE6D, CD48, ALG14, DTNA, PLD1, TTC39A, TINAG, TBC1D4, SLC10A7, FGF12, CYP39A1, CUX2, STXBP1,
PI4K2B, SRXN1, SPTLC2, NAT8, TAP1, CORO2A, DCT, CDH7, GPI, GIPC2, ADAM33, CACNA2D2, MT-ND3, DTYMK, CAPS2, SDR39U1, ABCC12, COL16A1, DLST, GNRHR, SPACA4, LOC100505478, RESP18, ANKRD34C, GRM8,
MMRN2, XIAP, PKP1, MEST, TFCP2, MINAR1, TACR3, BRSK1, SMPD1, MACROH2A2, CCNO, FBRS, GPX5, AK8, TNRC6A, HAGHL, SEPTIN10, CALB2, IQCF1, LOX, SYPL1, GRK5, BLVRA, CA8, MSLN,
NUDT4, PIGV, GOLT1B, POLD1, LY6D, NKG7, PODXL2, NHERF2, OOSP2, TGIF2LX, ALPK2, LSM12, PAIP2B, MEI1, PDE6B, APC2, TSHZ2, SKAP1, LYZL6, NPHP3, LY6G5C, MYBBP1A, PLK4, KCNT1, MBD3L1,
PCSK1N, RHOG, MFAP5, SAMHD1, BRCA1, ZNF420, C14orf180, GOLT1A, LCORL, REC8, MARS1, TMEM163, GRIN3B, MAGEB1, PLK3, TOR1AIP2, PSMB11, AGPAT2, RND1, LPIN1, BTG4, FKBP6, LGMN, OMG, SLBP,
CDCP1, GOT1, ZNF385A, RNF130, DLK1, CLCN5, EHD4, KIF5A, RASA4, GSTCD, RRM1, CDC42EP3, SPP1, MICAL3, SLC8A3, SPATA22, FAAP100, ACADSB, BTC, TTC29, VEGFB, ADSS1, PRDX2, STX1B, LIMK2,
ZNF208, SEMA4G, SLC8B1, CADM4, EMP3, ARRB1, GRIP2, MOB3B, TMEM242, DEPTOR, NDN, SPDL1, SPOCK2, RIT2, LDHD, CRYBG3, ADAMTS16, ECE2, CPA6, S100A6, SH3BP5L, RTL8B, ADAMTS4, KRT26, DNAJC1,
RIPPLY3, LHX5, IER3, CBLN3, SERPIND1, SLC12A3, ARHGDIG, PLCE1, TUBA1B, GAP43, SH2D3C, EPPIN-WFDC6, TTLL1, UNC45B, TSPAN17, CDHR1, COMTD1, SCAMP3, AANAT, SRSF2, APLP2, ANKRD2, DPYS, DRC4, LANCL1,
DNAH10, RET, CCR3, DNLZ, BCAP31, PRDX4, TMEM41B, MYH14, GCNT3, DMAC2, IL2RG, ATOH1, TMEM160, STMN2, GPAA1, RCAN2, TSHZ1, TSPAN4, MCOLN3, NDUFS6, SARDH, NAP1L5, NPHS2, LINS1, ENTPD3,
DRAM2, EVL, BBS2, BAIAP2L2, CSTF2, ZNRF1, CLEC1A, HSF4, MYO10, TTF2, IFT70A, LAMP1, MPPE1, PACC1, NOVA1, ADARB1, TFB1M, UBAP2, SLC4A3, ITGA2B, FGFRL1, COL15A1, KBTBD11, KCNJ14, HOXC6,
GSR, CCDC136, TLR2, SIRT2, MYH7, MAEL, CNN1, PAQR4, MAPK6, PEAR1, DAPL1, CCDC83, TMEM236, CLEC12A, GFOD2, FAM20C, MARVELD2, OTP, YIF1A, RASSF7, C1orf146, UTRN, SEPTIN14, ALMS1, TCEAL7,
TSPAN9, GGN, TRAP1, PRMT1, P2RY2, TARBP2, RETSAT, CDK2AP1, ABHD8, ELMO1, DRC3, INSIG1, RHBDF1, GAS6, CDYL2, DUSP26, SERINC1, TAGLN3, RPH3A, SNED1, SRD5A1, HDDC3, FIGN, PTCHD1, ALDOA,
KIAA0930, PLCB4, TAS2R41, RAB22A, CST9L, SLC20A1, SLC25A31, TRMT1L, EAF1, RNASE6, DNAJC27, KLHL25, RHPN2, KDELR2, TMEM39A, SCRN1, RNF168, SLC30A9, CA1, ETNPPL, ECI2, DDHD1, ANO6, CFAP263, TMTC4,
SOD1, DAAM1, SPATA16, CHRM2, SCNN1G, DNMBP, CHD6, NRG2, IFNAR1, SLA, FDX1, REEP5, PITPNM3, SYT8, MRGPRE, IMPA2, TULP3, P2RX6, KIF1A, ESRRB, HMGB4, ITGB4, CFAP206, ASL, SMARCA2,
UTS2, MAGT1, STUB1, NR2F2, UBD, COX16, ZMIZ1, KAZN, LEPROT, TYMS, PCSK9, FLII, TAS2R40, ATP6V1C1, NHLH1, EHF, ARL11, RSAD1, TUT1, RIMS3, ELMO3, NUDT15, TMEM63A, VILL, HAPLN2,
ISL1, BSPRY, PBX1, SLC25A45, ANXA5, HOXB13, EIF4EBP3, ABCA3, GLP2R, CAMK2D, TEX22, NAT1, KAT2B, MTBP, CD164, C6orf136, KGD4, CHCHD10, CEP170B, ADGRG7, LOC81691, FAM149A, CPA4, TMEM125, PLLP,
ADAMTS2, PLEKHB2, MRM3, SPRYD4, EEIG1, RRAD, CRISP2, KCNA5, MRPL37, CDCA7, DUSP10, IGDCC4, ATP8B2, TBC1D9B, GLRB, HCAR2, CMA1, KLHL36, A3GALT2, SCYL1, SPATA20, MGAM, SLC25A10, FAM219B, STAC2,
DMRT3, ANK1, PEBP4, CACNG4, FDPS, EPHA8, GAL, PITPNM1, CTSV, CATSPER2, AKAP12, HHATL, SCARB2, SEC61G, ANKRD13D, CMIP, SHROOM1, GRID2, HPCAL1, MAPT, PDGFRL, UGDH, RIDA, DDT, TMEM35A,
ETFA, RXFP4, DNAJC11, BNC2, S1PR4, PAFAH2, GPANK1, BIN1, ITGAD, EPB41L3, GLB1L, CST7, MYC, KIAA1328, ADCYAP1, REG4, IL33R, ALS2CL, ESYT1, TSTD1, NLRC4, TLN1, CD200, CD209, SH3TC1,
ZNF280C, GABRQ, VPS37A, CITED1, SERPINA12, GNE, PSENEN, BBC3, ITGA3, LRRC49, CERS5, MYOT, TRPM2, ZBTB34, LOC101929327, BRWD3, PPIA, DDIT4L, SLC1A7, AMY2B, RGS18, GNAT3, AURKC, CAMP, FNBP1,
SNAPC1, GPX4, DENND2C, SLC25A24, FFAR4, LRIT2, PCDH11X, ADCY10, ZNF639, IQSEC3, GMNN, CNGB3, ZFP64, BIVM, MAP3K9, S1PR3, ADHFE1, SLCO1B3, OR2T6, SGO2, ABCA2, FERMT3, SOS2, MCF2, GRM3,
TMC7, LCA5L, NR1I3, EFEMP1, LGALS9B, AKR1E2, SERPINE2, GUCY1A1, PPCDC, HES5, CLDN7, LTA4H, TNS2, ECE1, MRPS7, FAM111A, LRRC55, HSP90AB1, ANKRD11, TATDN2, BRCA2, TSPAN14, EPPIN, SCRIB, ACSM2A,
VEGFA, SLC5A12, DPP10, GJD3, GATA3, RBM19, OAT, IL1B, MCM8, NMUR2, CTNNBIP1, IRGC, ZNF23, PHACTR4, GALM, PCSK7, SLC44A4, CDK2, SLC38A2, MYLK, TMEM181
